Relations of Saccharomyces cerevisiae CMC4 in curated interaction databases, through Pathway Commons

CMC4 interacts with NAB2 (BioGRID) [PMID 19840948].